Organism: Homo sapiens
Source: miEAA, GO Annotations indirect mature

microRNAs (279):
hsa-let-7b-5p, hsa-miR-100-5p, hsa-miR-10b-3p, hsa-miR-1205, hsa-miR-122-5p, hsa-miR-1237-5p, hsa-miR-1246, hsa-miR-1271-3p, hsa-miR-1283, hsa-miR-1286, hsa-miR-1303, hsa-miR-1304-3p, hsa-miR-1343-3p, hsa-miR-142-5p, hsa-miR-143-5p, hsa-miR-146b-3p, hsa-miR-148b-3p, hsa-miR-1587, hsa-miR-1827, hsa-miR-188-3p, hsa-miR-1909-3p, hsa-miR-1910-3p, hsa-miR-1914-3p, hsa-miR-1915-5p, hsa-miR-193a-5p,
hsa-miR-193b-5p, hsa-miR-197-3p, hsa-miR-214-3p, hsa-miR-216a-5p, hsa-miR-218-5p, hsa-miR-219b-3p, hsa-miR-23a-5p, hsa-miR-23b-5p, hsa-miR-2467-3p, hsa-miR-26b-3p, hsa-miR-26b-5p, hsa-miR-297, hsa-miR-298, hsa-miR-302f, hsa-miR-3065-5p, hsa-miR-3135a, hsa-miR-3135b, hsa-miR-3149, hsa-miR-3157-5p, hsa-miR-3160-3p, hsa-miR-3170, hsa-miR-3173-5p, hsa-miR-3176, hsa-miR-3184-5p, hsa-miR-3190-5p,
hsa-miR-326, hsa-miR-330-5p, hsa-miR-338-5p, hsa-miR-339-5p, hsa-miR-34a-5p, hsa-miR-3606-3p, hsa-miR-3612, hsa-miR-3613-3p, hsa-miR-3617-3p, hsa-miR-3619-5p, hsa-miR-3620-5p, hsa-miR-3622b-5p, hsa-miR-3652, hsa-miR-3658, hsa-miR-3665, hsa-miR-3672, hsa-miR-3677-5p, hsa-miR-371b-5p, hsa-miR-373-5p, hsa-miR-377-5p, hsa-miR-378a-5p, hsa-miR-378g, hsa-miR-383-5p, hsa-miR-3922-3p, hsa-miR-3929,
hsa-miR-3943, hsa-miR-3944-5p, hsa-miR-3977, hsa-miR-411-5p, hsa-miR-423-5p, hsa-miR-4257, hsa-miR-4260, hsa-miR-4270, hsa-miR-4276, hsa-miR-4279, hsa-miR-4282, hsa-miR-4287, hsa-miR-4291, hsa-miR-431-5p, hsa-miR-4430, hsa-miR-4432, hsa-miR-4436a, hsa-miR-4437, hsa-miR-4441, hsa-miR-4464, hsa-miR-4469, hsa-miR-4478, hsa-miR-4487, hsa-miR-4488, hsa-miR-4492,
hsa-miR-4494, hsa-miR-4498, hsa-miR-4499, hsa-miR-4505, hsa-miR-450a-2-3p, hsa-miR-4513, hsa-miR-4535, hsa-miR-455-3p, hsa-miR-4649-3p, hsa-miR-4656, hsa-miR-4662a-3p, hsa-miR-4666a-5p, hsa-miR-4666b, hsa-miR-4667-3p, hsa-miR-4667-5p, hsa-miR-4674, hsa-miR-4675, hsa-miR-4683, hsa-miR-4685-3p, hsa-miR-4695-5p, hsa-miR-4697-5p, hsa-miR-4700-5p, hsa-miR-4714-3p, hsa-miR-4716-5p, hsa-miR-4722-5p,
hsa-miR-4741, hsa-miR-4748, hsa-miR-4768-3p, hsa-miR-4771, hsa-miR-4772-3p, hsa-miR-4776-5p, hsa-miR-4781-3p, hsa-miR-4797-5p, hsa-miR-483-5p, hsa-miR-485-5p, hsa-miR-486-3p, hsa-miR-498-5p, hsa-miR-499a-5p, hsa-miR-5000-3p, hsa-miR-5001-5p, hsa-miR-5007-5p, hsa-miR-5008-3p, hsa-miR-502-5p, hsa-miR-504-3p, hsa-miR-506-5p, hsa-miR-5087, hsa-miR-513a-3p, hsa-miR-513c-3p, hsa-miR-518c-5p, hsa-miR-5190,
hsa-miR-5194, hsa-miR-548a-5p, hsa-miR-548ab, hsa-miR-548ad-5p, hsa-miR-548ae-5p, hsa-miR-548ak, hsa-miR-548am-5p, hsa-miR-548ap-5p, hsa-miR-548aq-5p, hsa-miR-548ar-5p, hsa-miR-548as-5p, hsa-miR-548au-5p, hsa-miR-548av-5p, hsa-miR-548ay-5p, hsa-miR-548b-5p, hsa-miR-548bb-5p, hsa-miR-548c-5p, hsa-miR-548d-5p, hsa-miR-548h-5p, hsa-miR-548i, hsa-miR-548j-5p, hsa-miR-548k, hsa-miR-548l, hsa-miR-548o-5p, hsa-miR-548w,
hsa-miR-548y, hsa-miR-550a-3-5p, hsa-miR-550a-5p, hsa-miR-550b-2-5p, hsa-miR-555, hsa-miR-5572, hsa-miR-558, hsa-miR-559, hsa-miR-5590-3p, hsa-miR-5690, hsa-miR-5691, hsa-miR-5692a, hsa-miR-5698, hsa-miR-5700, hsa-miR-5702, hsa-miR-5787, hsa-miR-597-3p, hsa-miR-6077, hsa-miR-6086, hsa-miR-6132, hsa-miR-615-3p, hsa-miR-615-5p, hsa-miR-616-5p, hsa-miR-636, hsa-miR-637,
hsa-miR-647, hsa-miR-6499-3p, hsa-miR-650, hsa-miR-6511a-5p, hsa-miR-6512-5p, hsa-miR-6516-5p, hsa-miR-652-3p, hsa-miR-653-3p, hsa-miR-657, hsa-miR-665, hsa-miR-6722-3p, hsa-miR-6734-5p, hsa-miR-6736-3p, hsa-miR-6737-3p, hsa-miR-6737-5p, hsa-miR-6738-5p, hsa-miR-6740-5p, hsa-miR-6742-3p, hsa-miR-675-3p, hsa-miR-6754-5p, hsa-miR-6755-5p, hsa-miR-6760-5p, hsa-miR-6764-3p, hsa-miR-6783-3p, hsa-miR-6787-3p,
hsa-miR-6799-3p, hsa-miR-6805-3p, hsa-miR-6808-5p, hsa-miR-6812-5p, hsa-miR-6817-3p, hsa-miR-6819-5p, hsa-miR-6822-3p, hsa-miR-6824-3p, hsa-miR-6829-5p, hsa-miR-6832-5p, hsa-miR-6836-5p, hsa-miR-6840-3p, hsa-miR-6841-3p, hsa-miR-6842-3p, hsa-miR-6846-5p, hsa-miR-6848-5p, hsa-miR-6852-5p, hsa-miR-6855-3p, hsa-miR-6855-5p, hsa-miR-6864-3p, hsa-miR-6867-3p, hsa-miR-6869-5p, hsa-miR-6881-5p, hsa-miR-6884-5p, hsa-miR-6887-3p,
hsa-miR-6889-3p, hsa-miR-6890-3p, hsa-miR-6893-5p, hsa-miR-7-5p, hsa-miR-711, hsa-miR-7113-3p, hsa-miR-7155-5p, hsa-miR-7157-3p, hsa-miR-7159-5p, hsa-miR-7160-5p, hsa-miR-760, hsa-miR-761, hsa-miR-762, hsa-miR-7704, hsa-miR-7856-5p, hsa-miR-7976, hsa-miR-8054, hsa-miR-8057, hsa-miR-8068, hsa-miR-8087, hsa-miR-8089, hsa-miR-873-5p, hsa-miR-874-3p, hsa-miR-922, hsa-miR-924,
hsa-miR-92a-3p, hsa-miR-939-3p, hsa-miR-940, hsa-miR-99a-5p

microRNA set: glycerophosphodiester phosphodiesterase activity (GO:0008889)
